Adult Acute Megakaryoblastic Leukemia
Homo sapiens, Harmonizome dataset DisGeNET Gene-Disease Associations

Link: https://www.disgenet.org/browser/0/1/0/C0279632
Set type: disease
Association: gene-disease associations curated from genetic association studies
Measurement: genetic association by data aggregation from genome-wide association and other genetic association studies

Genes (34):
- ATM (ATM serine/threonine kinase)
- SRF (serum response factor)
- RBM6 (RNA binding motif protein 6)
- GP1BA (glycoprotein Ib platelet subunit alpha)
- MECOM (MDS1 and EVI1 complex locus)
- CCR7 (C-C motif chemokine receptor 7)
- NUP98 (nucleoporin 98 and 96 precursor)
- CD38 (CD38 molecule)
- JAK3 (Janus kinase 3)
- KMT2A (lysine methyltransferase 2A)
- RUNX1 (RUNX family transcription factor 1)
- ITGAL (integrin subunit alpha L)
- RBPJ (recombination signal binding protein for immunoglobulin kappa J region)
- ABL1 (ABL proto-oncogene 1, non-receptor tyrosine kinase)
- MPO (myeloperoxidase)
- ABCG2 (ATP binding cassette subfamily G member 2 (JR blood group))
- ETV6 (ETS variant transcription factor 6)
- MAL (mal, T cell differentiation protein (MAL blood group))
- TP53 (tumor protein p53)
- FXR2 (FMR1 autosomal homolog 2)
- RBM15 (RNA binding motif protein 15)
- IL1B (interleukin 1 beta)
- MRTFA (myocardin related transcription factor A)
- NRAS (NRAS proto-oncogene, GTPase)
- IL1A (interleukin 1 alpha)
- CCDC28A (coiled-coil domain containing 28A)
- ESPL1 (extra spindle pole bodies like 1, separase)
- GATA1 (GATA binding protein 1)
- MNX1 (motor neuron and pancreas homeobox 1)
- PDGFB (platelet derived growth factor subunit B)
- MLLT10 (MLLT10 histone lysine methyltransferase DOT1L cofactor)
- CSF1R (colony stimulating factor 1 receptor)
- BPTF (bromodomain PHD finger transcription factor)
- EVPL (envoplakin)
